Relations of Homo sapiens MUC19 in curated interaction databases, through Pathway Commons

MUC19 interacts with AGR2 (BioGRID) [PMID 30575818]; MYC (BioGRID) [PMID 30415952]; NUP43 (BioGRID) [PMID 26912792]; RAB11A (BioGRID) [PMID 37232246]; RAB25 (BioGRID) [PMID 37232246]; RNF123 (BioGRID) [PMID 29676528]; RPTOR (BioGRID) [PMID 25940091].